GO term: acetylcholine receptor activity
Species: Bos taurus
Database: Gene Ontology annotations
Description: Combining with an acetylcholine receptor ligand and transmitting the signal from one side of the membrane to the other to initiate a change in cell activity.
Identifier: GO:0015464
Parent terms: is a transmembrane signaling receptor activity; is a postsynaptic neurotransmitter receptor activity
Child terms with annotated genes: G protein-coupled acetylcholine receptor activity (5)
Aspect: molecular function
Evidence codes: IBA biological aspect of ancestor; IEA electronic annotation; ISS sequence or structural similarity

Genes annotated directly (11):
- ANXA9 (annexin A9): enables, IEA
- CHRNA1 (cholinergic receptor nicotinic alpha 1 subunit): contributes to, IBA
- CHRNA2 (cholinergic receptor nicotinic alpha 2 subunit): contributes to, IBA | enables, IEA
- CHRNA3 (cholinergic receptor nicotinic alpha 3 subunit): contributes to, IBA | enables, IEA; ISS
- CHRNA4 (cholinergic receptor nicotinic alpha 4 subunit): contributes to, IBA; IEA | enables, IEA
- CHRNA5 (cholinergic receptor nicotinic alpha 5 subunit): contributes to, IBA | enables, IEA
- CHRNA6 (cholinergic receptor nicotinic alpha 6 subunit): contributes to, IBA
- CHRNA7 (cholinergic receptor, nicotinic, alpha 7): enables, ISS
- CHRNB1 (cholinergic receptor nicotinic beta 1 subunit): contributes to, ISS
- CHRNB2 (cholinergic receptor nicotinic beta 2 subunit): enables, IEA
- CHRNB3 (cholinergic receptor nicotinic beta 3 subunit): contributes to, IBA

Further genes annotated to more specific terms (5):
- CHRM3 (cholinergic receptor muscarinic 3)
- CHRM2 (cholinergic receptor muscarinic 2)
- CHRM4 (cholinergic receptor muscarinic 4)
- CHRM5 (cholinergic receptor muscarinic 5)
- CHRM1 (cholinergic receptor muscarinic 1)
